Organism: Homo sapiens
Source: miEAA, NPInter mature

microRNAs (2):
- hsa-miR-370-3p
- hsa-miR-6893-3p

microRNA set: CTC-250I14.6
